YIF1B
Homo sapiens, miEAA, miRTarBase mature

microRNAs (9):
hsa-miR-103a-3p hsa-miR-16-5p hsa-miR-3178 hsa-miR-3190-3p hsa-miR-4733-3p hsa-miR-4767 hsa-miR-6499-5p hsa-miR-6799-5p hsa-miR-92a-3p
